Organism: Drosophila melanogaster
Source: Gene Ontology annotations
Aspect: molecular function
Evidence codes: IBA biological aspect of ancestor; IDA direct assay; IEA electronic annotation

Genes annotated directly (1):
- pyd3 (pyd3): enables, IDA PMID:18448119; IEA; IBA

GO term: beta-ureidopropionase activity
Catalysis of the reaction: N-carbamoyl-beta-alanine + H2O = beta-alanine + CO2 + NH4+.
Identifier: GO:0003837
Parent terms: is a hydrolase activity, acting on carbon-nitrogen (but not peptide) bonds, in linear amides
